# P00001 Adrenaline and noradrenaline biosynthesis

Organism: Rattus norvegicus
Source: miEAA, miRWalk Pathways mature

microRNAs (3):
- rno-let-7d-5p
- rno-miR-128-3p
- rno-miR-146a-5p
